Set: LNCaP_cell
Species: Homo sapiens
Database: Enrichr library Jensen TISSUES
Set type: genes or proteins expressed in a tissue or cell type
Resource: http://tissues.jensenlab.org/

Genes (21):
- AR (androgen receptor)
- CORIN (corin, serine peptidase)
- DCAF6 (DDB1 and CUL4 associated factor 6)
- FOLH1 (folate hydrolase 1)
- GRP (gastrin releasing peptide)
- GSTP1 (glutathione S-transferase pi 1)
- KLK2 (kallikrein related peptidase 2)
- KLK3 (kallikrein related peptidase 3)
- KLK4 (kallikrein related peptidase 4)
- NCOA2 (nuclear receptor coactivator 2)
- NKX3-1 (NK3 homeobox 1)
- OR51E2 (olfactory receptor family 51 subfamily E member 2)
- PCGEM1 (PCGEM1 prostate-specific transcript)
- PDZD4 (PDZ domain containing 4)
- RNF14 (ring finger protein 14)
- SLC35A2 (solute carrier family 35 member A2)
- SLC45A3 (solute carrier family 45 member 3)
- SPDEF (SAM pointed domain containing ETS transcription factor)
- UGT2B15 (UDP glucuronosyltransferase family 2 member B15)
- UGT2B17 (UDP glucuronosyltransferase family 2 member B17)
- VDR (vitamin D receptor)
